Set: jaw
Species: Homo sapiens
Database: Harmonizome dataset GeneRIF Biological Term Annotations
Description: 1: Either of two bony or cartilaginous structures that in most vertebrates form the framework of the mouth and hold the teeth. 2: Any of various structures of invertebrates that have an analogous function to vertebrate jaws. (BRENDA Tissue and Enzyme Source Ontology, BTO_0001749)
Set type: biological term
Association: gene-biological term associations from literature-supported statements describing functions of genes
Measurement: association by literature curation

Genes (21):
- IL17A (interleukin 17A)
- BCL2 (BCL2 apoptosis regulator)
- TNF (tumor necrosis factor)
- SH3BP2 (SH3 domain binding protein 2)
- DLX6 (distal-less homeobox 6)
- POLR2A (RNA polymerase II subunit A)
- SATB2 (SATB homeobox 2)
- CASP3 (caspase 3)
- MKI67 (marker of proliferation Ki-67)
- EZR (ezrin)
- RBMS3 (RNA binding motif single stranded interacting protein 3)
- PLCB4 (phospholipase C beta 4)
- GNAI3 (G protein subunit alpha i3)
- FAF1 (Fas associated factor 1)
- MTA1 (metastasis associated 1)
- RECQL5 (RecQ like helicase 5)
- SOX9 (SRY-box transcription factor 9)
- MSX1 (msh homeobox 1)
- CYP2C8 (cytochrome P450 family 2 subfamily C member 8)
- CYP19A1 (cytochrome P450 family 19 subfamily A member 1)
- BAX (BCL2 associated X, apoptosis regulator)
